# ZBTB42 (zinc finger and BTB domain containing 42)

Organism: Homo sapiens
Source: ChEA3 tissue library, upper GI
Content: genes co-expressed with the factor in samples of this tissue

Co-expressed genes (300):
MCIDAS, DDX3P1, KRT8P37, ANP32CP, RP13-177J6.3, RPS20P1, RP3-348I23.3, KRT8P45, LSM3P4, RP11-82O19.2, HBS1L, ADAM3B, AC069513.1, PROP1, GABRR1, PPIAP14, RPL39P38, RPL6P30, RP11-173A6.2, CIMIP6, EFL1P1, AC010091.1, OLIG1, RP11-215P8.1, CD7,
CAMSAP3, CTD-2311A18.1, ACSM1, RP11-561B11.1, LDHD, RP11-333A23.1, LYG1, FAM174C, S100A11, RPS17P5, CAPG, LRRC26, ANO3, RHBDF2, CCDC192, RERGL, RP11-886H22.1, TSACC, IFT22, ZFP14, SH2D4A, CD19, IKBKE, LTB4R2, ARHGEF16,
ACVR1B, PNKDP1, ARHGEF34P, SLC67A1, ZNF446, RBBP8NL, MIB2, NPNT, NMNAT3, IRF7, PRR7, NTS, TMEM102, TMEM238, ACBD4, RNF111, ETHE1, SPR, IDUA, RAI1, ST6GALNAC2, TEF, FNDC4, GGT6, KRT19,
GREP1, ESRRA, SOX1, MRPL19, SGCG, RAB25, PPP6R1, PPAN, ARHGAP8, PTPRF, PDK3, LLGL2, NXN, EZR, TIMM23, PUSL1, EEF1A1P28, BTBD8, PLXNB1, CMPK1, NHERF1, LRP10, TXNL4B, ANKRD65, EPN3,
AC007365.4, TPO, STN1, TMPRSS13, NHSL3, SERINC3, CTAGE8, ZNF335, SF3A3, MYO5B, GRAMD4, FOXE1, KLF16, TRIM14, BECN1, AC145212.2, TOP3B, WDR38, RP11-621K7.1, COMTD1, NIPAL4, RP11-5A19.5, SRRM2, TAFAZZIN, PLCB3,
RP5-1022E24.6, FAAH2, NBEAL2, S100A10, CDC42BPG, SQOR, ANKRD22, CTC-512J14.5, TSNARE1, PLXNB2, CDC42BPB, TJP3, STOML3, ZNF699, F8A3, EMBP1, BCKDHA, ANXA11, HMGA1P3, CORO1B, AKAP1, DCDC2, B9D2, DNAAF3, GCN1,
SLC25A43, MST1R, ZNF8-ERVK3-1, CLUH, MIR1199, RP11-458I7.1, ZNF142, ESRP2, INTS1, OSBPL3, SCGB2B2, OGFOD2, MUC4, THEM6, CLTB, HIP1R, RBAK, OVOL2, AC092798.2, MAP3K6, ANKRD37, LRATD2, TACSTD2, RP1-130H16.18, PNPLA7,
ZBTB4, ITPR3, FOXA1, FASTKD5, TTC39A, ANKS4B, SUSD4, ORM2, SPTLC2, TTC7A, SUCLA2P1, ABCC3, TRAPPC10, ZNF276, P2RX2, POC1A, REXO1, LRRIQ3, PCNX3, TEKT4, CNOT7P2, ANXA7, TMEM63B, SLC4A11, MYH14,
NPM1P18, DNAJB3P, NCKAP1, SMARCA4, CEMP1, MTCYBP4, RPL21P32, RPL29P11, ACADVL, NOL6, ATP13A4, C11orf97, RNPEP, SCRT2, PRDM10, C19orf33, CLPTM1, EPS8L3, PKD1P1, ZDHHC12, SMG5, AC037459.4, CHMP6, KLF3P1, LAD1,
DTNBP1, RNF40, KCTD9P5, COP1P1, RP11-142L4.3, MYO5BP3, PIGHP1, MTFP1, ZNF165, SPATA13, RPL12P24, UPK3BP1, RPL23AP91, RPL18AP8, BCAT2, HINT2, RP11-582E3.4, EPS8L2, CABIN1, CEP170B, ALDOA, POLG, RP11-351E7.2, TRAK1, TMX2P1,
RP11-423H2.1, PI4KA, ZNF784, ABCD1, ANKRD18DP, PTPRH, SLAMF6, CLDN4, RP11-420K10.1, FBXL16, CCNO, FOLR3, SLC5A6, LBX2, TAF6L, HK1, ARHGEF11, ATP2A3, DDR1, SPINT1, HNRNPA1P47, KISS1, RP11-571F15.2, RER1, DNM2,
ARFGEF1, RP4-673D20.6, AC005086.3, RP11-463J7.3, RNF213, GPR75, CYP2C18, CAPN15, C2CD2, SHROOM3, RP11-395P16.1, HR, TPRA1, VAMP4, POLR1A, KATNIP, IRX2, RPSAP53, TMEM267, NPM3, GATAD2A, RP11-290D2.5, AC114812.5, CDCA4P4, TCN2
